GO term: negative regulation of macrophage migration
Species: Macaca mulatta
Database: Gene Ontology annotations
Description: Any process that stops, prevents or reduces the frequency, rate or extent of macrophage migration.
Identifier: GO:1905522
Synonyms: down regulation of macrophage migration; down-regulation of macrophage migration; downregulation of macrophage migration
Parent terms: is a negative regulation of mononuclear cell migration; is a regulation of macrophage migration
Regulates: negatively regulates macrophage migration
Child terms with annotated genes: negative regulation of macrophage chemotaxis (2); negative regulation of microglial cell migration (1)
Aspect: biological process
Evidence codes: IEA electronic annotation

Genes annotated directly (1):
- EMILIN1 (elastin microfibril interfacer 1): involved in, IEA

Further genes annotated to more specific terms (2):
- STAP1 (signal transducing adaptor family member 1)
- C5 (complement C5)
